GO term: exosome (RNase complex)
Species: Danio rerio
Database: Gene Ontology annotations
Description: A ribonuclease complex that has 3-prime to 5-prime exoribonuclease activity and possibly endoribonuclease activity, producing 5-prime-phosphomonoesters. Participates in a multitude of cellular RNA processing and degradation events preventing nuclear export and/or translation of aberrant RNAs. Restricted to processing linear and circular single-stranded RNAs (ssRNA) only. RNAs with complex secondary structures may have to be unwound or pre-processed by co-factors prior to entering the complex, esp if the 3-prime end is structured.
Identifier: GO:0000178
Synonyms: exosome (ribonucleasease complex); exosome multienzyme ribonuclease complex
Parent terms: is a exoribonuclease complex; part of intracellular anatomical structure
Child terms with annotated genes: nuclear exosome (RNase complex) (7); cytoplasmic exosome (RNase complex) (7)
Aspect: cellular component
Evidence codes: IBA biological aspect of ancestor; IEA electronic annotation; ISS sequence or structural similarity

Genes annotated directly (2):
- c1d (C1D nuclear receptor corepressor): part of, IBA
- exosc6 (exosome component 6): part of, ISS

Genes annotated directly: part of, IEA (4):
exosc9, exosc2, dis3l, exosc1

Further genes annotated to more specific terms (4):
exosc5 hbs1l dis3 exosc10
